Organism: Homo sapiens
Source: DisGeNET, all sources
Class: Disease or Syndrome

Score below 0.1, mostly text-mined (8):
PLA2G1B, PLA2G2A, PLA2G4A, YWHAZ, PLA2G10, KAT5, ADAM33, PLB1

Disease: Allergic bronchitis
UMLS: C1260881
